# detoxification of inorganic compound

Organism: Aspergillus nidulans FGSC A4
Source: Gene Ontology annotations
Aspect: biological process
Evidence codes: IBA biological aspect of ancestor

Any process that reduces or removes the toxicity of inorganic compounds. These include transport of such compounds away from sensitive areas and to compartments or complexes whose purpose is sequestration of inorganic compounds.

Genes annotated directly (2):
- ANIA_00791 (uncharacterized protein): involved in, IBA
- ANIA_11609 (uncharacterized protein): involved in, IBA

Further genes annotated to more specific terms (2):
- ANIA_02132 (FluC/FEX family fluoride channel)
- hmt1 (protein HMT1)

Identifier: GO:0061687
Parent terms: is a detoxification
Child terms with annotated genes: detoxification of cadmium ion (1); cellular detoxification of fluoride (1); cellular detoxification of metal ion (1)
